# succinyl-CoA:3-ketoacid CoA transferase deficiency

Organism: Homo sapiens
Source: GenCC gene-disease validity submissions

Genes (1):
- OXCT1 (3-oxoacid CoA-transferase 1): strong (autosomal recessive, Ambry Genetics); definitive (autosomal recessive, Illumina) PMID:10964512 PMID:15669687; strong (autosomal recessive, Labcorp Genetics (formerly Invitae)) PMID:8751852 PMID:15669687; supportive (autosomal recessive, Orphanet) PMID:21296660 PMID:23420214; 2 more

Identifier: MONDO:0009492
